# oligosaccharyltransferase complex

Organism: Homo sapiens
Source: miEAA, miRPathDB GO Cellular component mature

microRNAs (1):
- hsa-miR-382-5p
